# patched binding

Organism: Canis lupus familiaris
Source: Gene Ontology annotations
Aspect: molecular function
Evidence codes: IBA biological aspect of ancestor; IEA electronic annotation

Binding to a patched (ptc) protein, a receptor for hedgehog proteins.

Genes annotated directly (1):
- SHH (sonic hedgehog signaling molecule): enables, IEA

Genes annotated directly: enables, IBA; IEA (4):
BBS1, DHH, IHH, SMO

Identifier: GO:0005113
Synonyms: ptc binding
Parent terms: is a signaling receptor binding
